CI-1044
Homo sapiens, Probes & Drugs

Targets (4):
- PDE4B (phosphodiesterase 4B): biochemical pActivity 7.1
- PDE4A (phosphodiesterase 4A): biochemical pActivity 6.54
- PDE4D (phosphodiesterase 4D): biochemical pActivity 7.05
- PDE4C (phosphodiesterase 4C): biochemical pActivity 6.25
